TCF4 (transcription factor 4)
Homo sapiens, ChEA3 tissue library, all tissues

Content: genes co-expressed with the factor in samples of this tissue

Co-expressed genes (300):
SOX4, ZEB2, C3orf70, UNC79, CEP170, RP11-446H18.1, PFN2, SOX11, RSPRY1, DCX, APC, MEF2C, CUX2, PTPRD, BMP3, RFTN2, MYT1L, ICA1L, ADGRB3, GRIA4, NFIA, VIP, EPHA5, MAP1B, DPYSL2,
ZBTB18, RP11-212F11.1, NRXN1, BICD1, ATRX, ANK2, SETBP1, PGAP1, NREP, FAM110B, SATB2, MPPED1, NRXN3, RP11-82O19.2, JAKMIP2, GRIA1, MAP2, ST8SIA5, CCND2, NLGN3, DLX6, CLASP2, ZNF91, C14orf132, NEXMIF,
BCL11A, STMN1, GAD1, ANKRD36, TIAM2, ARRDC3, ZNF292, ZNF286B, SLC35F1, KIDINS220, FOXG1, ZNF704, PCDHA4, TRIM9, SLC6A1, MAPK10, AMER2, PLXNA4, MPPED2, RUNX1T1, MARCKS, CCDC88A, FXYD6, DSCAML1, TRIM2,
ZCCHC7, AKT3, ZNF519, SOX5, RFX4, OR7E7P, CDK5R1, POU3F3, PHACTR3, CHL1, SNCAIP, SCD5, CRMP1, NBEA, SRGAP3, VSTM2A, KBTBD6, TAF1A, RGS17, CBX5, PCLO, PDZRN4, REEP1, KCNV1, PIAS2,
MLLT11, GRIK2, MARCHF6, RSF1, DLX5, ANKRD12, POU3F2, INTU, NTRK3, TUBA1A, MBIP, PAK5, FEZ1, TSBP1, NHSL1, RUFY3, PTPRZ1, ASB3, GRIA2, GNG2, CSRNP3, SSBP2, MTSS1, EPHA3, KMT2E,
TCF12, GRIN2B, NLRP14, ZNF714, SNTG1, TRO, CHD9, ANKS1B, ROBO2, GUCY1A2, STK32B, RTN1, PCDH15, RPAP2, AP002962.1, PDE1A, ADD2, SOX1, DGKI, ZNF124, LCOR, ZSCAN30, KIAA1549, SLAIN1, ARPP21,
ZBTB20, TIGD1, USP33, ELAVL4, KIF21A, RBFOX2, ZNF284, RIMKLB, TSPYL5, IGDCC4, FNBP1L, NCAM1, DOK5, PGBD1, RNF180, SUGT1, SCAPER, DLG2, TRIM26BP, FCRL5, SRGAP2B, RP11-378J18.10, MIPOL1, SRD5A1, AFF3,
ASPA, RUFY2, KCNQ3, FAT3, SLC1A3, GSTA4, GPR155, KIAA0408, PXYLP1, LRRTM2, ZNF286A, THAP12P9, RP11-1070B7.3, FAM171B, LRRC49, ZNF462, TMEM108, WNK3, BCHE, RP11-453N18.1, KLHL28, ARHGAP21, ROBO1, BMPR1AP2, SEPTIN7,
NUDT3, NFIB, DRAXIN, FAM13A, FUT9, KLF7, ZNF667, AKAP9, SYT11, DLGAP1, ST8SIA2, FRK, ASTN2, SLC44A5, ZDHHC15, RPL30P13, CSMD2, ANKRD36C, SYT16, DDHD1, ATAT1, ZNF677, SGIP1, ZNF37A, FRMD4B,
ZNF37BP, NKTR, DLX2, ZNF644, CEP95, RP3-399J4.4, RP11-455G16.1, HECW1, BMERB1, TTC3, MBD5, ATL1, POTEC, ZNF532, RP3-403A15.5, RAB3IP, MAGI2, SPATA6L, TMOD2, MTND5P1, FGF12, VN1R81P, FAM117B, ZNF84, CXADR,
SP9, ETV1, CADM2, RP11-428G5.7, ARID1B, ZNF570, ZC2HC1A, ABI2, HTN3, ZNF280D, ZNF585A, SLC35E1P1, RO60, RP4-791K14.2, DCLK1, CACNB4, NRCAM, TIA1, WDR47, ZNF471, IP6K2, RSBN1, PCDH9, WSB1, ZNF300,
CADPS, GRIA3, NCAN, CLVS2, TMTC4, PHIP, USP31, OLA1P3, SHPRH, CTD-3006G17.2, ZNF555, SGCB, FGD4, MAPK1IP1L, PJA2, MN1, GDAP1, PTBP2, AGO3, SCN1A, ZNF536, PPP2R3A, PDE7B, CDKL5, REV3L
